Set: Hypertrophy of breast
Species: Homo sapiens
Database: Enrichr library Jensen DISEASES
Set type: genes associated with a disease
Resource: http://diseases.jensenlab.org/

Genes (21):
ARFGEF1, ATG2B, BAZ2B, CNTRL, CREB3, CREB3L1, ERH, GCC2, GGA3, IRX2, MAMDC2, MTUS2, ODAD2, OSBPL10, PXDNL, RGS22, SUN1, TRANK1, TRAPPC10, TSHZ2, VWDE
